Organism: Homo sapiens
Source: ChEA3 tissue library, lung
Content: genes co-expressed with the factor in samples of this tissue

Co-expressed genes (300):
CR769776.3, XPO6P1, INSL5, SIAH1P1, RP11-164A6.1, RP11-89A16.1, SOCS2P1, DUX4L12, RRM2P4, CTD-2117L12.3, RP11-407N17.2, XKRYP7, MRPS11P1, KRTAP13-3, AC002486.2, TAAR6, VN1R78P, MTATP6P23, RP11-467M13.3, GOLGA2P2Y, OR5G1P, KRTAP3-3, LELP1, CRIPTOP4, OR5F2P,
VDAC1P7, CTBP2P5, RP13-177J6.4, RP4-551E13.2, CDX4, OR5BD1P, RP11-846F4.10, RCC2P1, RP11-697E23.1, MAN1A2P1, ZFYVE9P2, RP11-468N14.09, OR4F6, OR7E28P, PRSS3P3, LSM3P5, MTCO1P48, RP11-362I1.2, OR2M2, HTR3D, CH17-262O2.1, AC000077.2, RP11-656A10.1, RP11-292I17.1, SERPINA7P1,
RP11-200A13.3, OR52A4P, PIP5K1P1, RP11-19P22.2, RP11-962G15.2, RP11-123J14.4, OR51M1, RP11-17M15.4, KRTAP6-1, NXPE2, RP11-435O11.5, RP11-393N21.1, SNRPGP19, OR52E1, POM121L2, AL591704.9, RP11-752P2.1, RP11-15J23.1, AC012497.2, CTSLP4, RP3-359N14.1, CTC-326K19.6, RP11-509P12.1, RP5-905H7.7, GS1-590J6.2,
RP11-420H19.1, RP11-810F22.1, SGO1P2, AC016991.1, RNGTTP1, OR6C66P, POTEB, RP1-53C18.3, LUZP4P1, OR2J3, TP53TG3HP, RPSAP33, PCDHA14, TPD52L3, RP11-548K12.5, AC009517.2, RP11-137P24.5, RP11-51I5.1, VN1R25P, ARHGAP42P1, KRTAP23-1, OR9I2P, ARL2BPP3, RP11-149P14.1, ZNF736P7Y,
AC010468.3, CCNHP1, OFD1P8Y, RP11-252C24.2, FRG2DP, C2orf66, SPACA1, MKNK2P1, RP3-406C18.2, RP11-374M1.10, OR52Y1P, MTND1P27, RP11-229C3.4, RPL35AP, NBPF6, DDX43P1, MTND3P7, RP3-450M14.1, AC092421.1, YPEL5P1, RP11-267C16.2, RP11-710N8.3, RP11-14J7.7, RP11-497J7.2, RP11-344L13.1,
RP4-593A12.1, CHST8, OR5M11, RP5-945F2.1, STSP1, RP11-1217F2.19, SOX5P1, OR8I2, TCP11X3P, AC007322.3, CTD-2545M3.6, OR1L3, PHKG1P2, GXYLT1P5, OR4N1P, OR5P1P, CTB-25J19.1, CTD-2210A23.1, MTND4LP12, RP11-163O19.10, SLX9P3, RP11-2G1.3, RP11-249L12.1, RPL7AP61, RP11-266E8.2,
RP11-413E6.11, RP11-629O4.1, ADAM21P1, SLC45A2, GOLGA2P3Y, MTCO3P4, ZNF736P6Y, PDLIM1P1, LAPTM4BP1, AC023128.2, PDCL3P1, RPL31P56, MUSTN1, CKAP2P1, FAM231A, LINC02914, RP11-478H13.4, C5orf47, RP11-1081L13.3, PSMA8, OR4A11P, RP11-497J7.4, OR2L1P, DNM1P17, RD3L,
TCL1A, OR4C16, TFAMP2, PABPC1P13, CTD-2509G16.1, ZNF736P3Y, OR10D1P, OR4X1, OR5B3, TET1P1, XXBAC-BCX105D18.9, RP11-533K11.1, RP11-622C24.1, OR1L1, OR2T11, MARK2P15, ZNF886P, IGKV1D-43, CRIP1P2, ARL2BPP5, RP11-166J5.1, RP11-521P1.1, ILF2P2, ANKDD1B, PRM2,
TMSB4Y, CTC-360J11.5, NDUFA5P6, OR6C6, RP11-1267H10.2, AC007253.1, RP11-440D17.6, OR8K1, SLC16A1P1, CTB-31N19.4, CTC-422A18.1, RP11-536C10.13, ATP5PBP2, RFPL1, SERPINA12, HBBP1, RP11-492C2.1, TBC1D3P7, RP11-178H8.3, DEFB127, KRT18P46, NEK2P2, CHAT, TTC39DP, FCN2,
OR2B2, OR51F5P, CIR1P2, CCDC181, OR7A3P, OR7A1P, TRIM49C, AMBN, RP6-186E3.1, RSL24D1P3, RP11-35D5.4, TRMT112P7, CTD-3116E22.6, CDC14C, AC012362.3, HEATR9, CICP23, PGBDF, RP11-613E4.4, RP11-798K23.3, AC096553.5, RP11-512G4.1, RNF6P1, NF1P6, ADARB2,
OR5M10, GAPDHP14, RP11-313I2.10, AC004899.3, MTCYBP5, SPEM2, RP11-96J19.4, FABP5P14, RP11-79L9.2, RP11-471G13.2, AC020915.2, IGLVI-38, OR4U1P, PGAM4P2, RP11-466G12.3, SERPINC1, CTD-2336O2.4, OR7E103P, UBE2DNL, PIP5K1P2, RP4-630C24.1, AP000362.1, LRRC34P1, CAPNS1P1, FAM8A3P,
CXorf51A, ASS1P9, GU182343.1, FAM166AP2, DEGS2, ESPN, RP11-726G23.12, MTND2P17, OR6T1, AC009947.2, RP11-745K9.2, CA5AP1, RP11-598G2.1, SUMO1P2, RPS4Y2, CHMP1AP1, MTND6P1, CRYGD, OR9H1, AC006335.10, RP11-31H15.2, AC068287.1, FGFR3P1, RPP40P1, CTD-2020P22.1

Transcription factor: DMRT3 (doublesex and mab-3 related transcription factor 3)
